Organism: Homo sapiens
Source: Harmonizome dataset COSMIC Cell Line Gene Mutation Profiles
Set type: cell line
Association: gene-cell line associations by mutation of gene in cell line
Measurement: gene mutation by data aggregation

Genes (1027):
AACS, ABCA1, ABCA2, ABCA3, ABCA4, ABCA8, ABCA9, ABCB11, ABCC3, ABCC4, ACAD11, ACTL6B, ACVR1, ACVR1B, ADAD1, ADAMTS10, ADAMTS18, ADAMTS6, ADCY7, ADGRA3, ADGRB3, ADGRE5, ADGRG4, ADGRG6, ADGRL4,
ADRA1A, ADSL, AEBP1, AEN, AFDN, AFF1, AGAP6, AGL, AGO1, AGPAT1, AGXT2, AHSA1, AIG1, AKAP8L, AKR1C4, AKR7A3, ALDH18A1, ALOX12, ALPK1, ALX1, AMD1, AMDHD1, AMMECR1L, AMPD3, ANAPC2,
ANGPTL4, ANK1, ANK3, ANKRD12, ANKRD13C, ANKRD17, ANKRD18A, ANKRD18B, ANKRD26, ANKRD6, ANO3, ANXA5, AOAH, AP3B2, APBA2, APBB3, APH1A, APOA4, APOBEC3D, AQP8, ARFGAP3, ARHGAP39, ARHGAP42, ARHGEF10, ARHGEF11,
ARHGEF15, ARHGEF4, ARID1A, ARID3B, ARL16, ARNT2, ARPP21, ARRB1, ARSB, ASB6, ASCC3, ASIC1, ASPHD1, ASPM, ASRGL1, ATAD2, ATAD3B, ATF7IP, ATG2B, ATIC, ATP10D, ATP2B1, ATRX, ATXN2, ATXN3,
ATXN7L2, B4GALT4, BAX, BAZ2A, BBOX1, BCL11A, BCL2A1, BCL9L, BCORL1, BHLHE40, BLTP1, BOD1L1, BRPF3, BRWD1, BSN, BTRC, C1QTNF1, C1QTNF2, C1QTNF8, C1QTNF9, CACNA1B, CACNB1, CACNG7, CADM2, CALB2,
CAMK4, CANT1, CAPN15, CARD14, CARS2, CASD1, CATSPER1, CCDC148, CCDC40, CCDC83, CCDC89, CCNG2, CCT6B, CD200R1L, CD320, CD36, CD37, CD40, CD5, CD68, CD70, CDC25B, CDC42BPG, CDC7, CDH10,
CDH23, CDH26, CDH8, CDK5, CDON, CDX2, CEACAM5, CECR2, CENPC, CENPE, CEP295, CEP78, CEP83, CES2, CFAP263, CFAP46, CFI, CHAF1A, CHAT, CHD4, CHD6, CHD9, CHRNG, CHTF18, CIITA,
CILP, CKLF, CLASP2, CLEC16A, CLIC5, CLK4, CLMP, CLSTN3, CLTCL1, CMKLR1, CNGA3, CNNM4, CNOT1, CNTNAP3, CNTNAP3B, CNTNAP5, COA4, COBL, COL11A2, COL12A1, COL24A1, COL4A2-AS2, COL4A3, COL5A2, COL5A3,
COL6A6, COL8A1, COL9A1, COLGALT2, COPB2, COPS2, CR1L, CR2, CREBBP, CREBZF, CRYBB2, CSHL1, CSK, CSMD1, CST6, CTBP2, CTSA, CTU2, CWF19L2, CYP2F1, D2HGDH, DAZAP1, DBH, DBT, DCBLD1,
DCDC1, DCHS1, DENND3, DERL3, DES, DGKI, DIP2C, DIRAS3, DISP1, DLL4, DMD, DMXL1, DNAAF3, DNAH12, DNAI3, DNAJC10, DNAJC3, DNPEP, DOCK8, DOCK9, DOP1B, DOT1L, DPEP3, DPP10, DPP8,
DPP9, DROSHA, DSP, DST, DTX2, DUS2, DUSP9, DVL1, DYNC1I2, DZANK1, EARS2, EFCC1, EGFL7, EGFLAM, EID3, EIF2AK4, EIF4A3, EIF4G1, EML4, EMP1, ENDOU, ENPP7, EP300, EPHA2, EPHA7,
EPN1, EPPK1, EPX, ERICH6B, ESCO1, ESPL1, ESRRB, ETV6, ETV7, EXOC4, EXOC7, EXOSC5, EZH2, FAM180A, FAM181B, FAM182B, FAM47A, FARP2, FASN, FAT3, FAT4, FBXL13, FBXL6, FBXL7, FBXW10,
FCGBP, FER, FGF11, FHL5, FIBIN, FKBP10, FKTN, FLG, FMN2, FN1, FNBP1, FNDC3B, FNDC7, FNDC8, FOLR3, FOSL2, FOXI2, FOXO1, FOXP1, FOXP2, FPGS, FPGT, FPR1, FREM1, FSCN2,
FZD4, GABRP, GADL1, GALC, GAPDHS, GAPT, GBA2, GCK, GCLC, GCN1, GFM2, GFRA2, GGNBP2, GIGYF2, GIMAP8, GIPR, GLB1, GLDC, GLRA4, GLUD2, GNPTAB, GOLGA8H, GOLGB1, GPATCH4, GPATCH8,
GPR157, GPR6, GPRASP3, GPT, GRAMD1C, GRIK3, GRK4, GRM4, GRM6, GSC2, GSE1, H2BW1, H3C10, H3C6, H4C12, H4C8, HAUS6, HELZ2, HEXD, HHIPL2, HLA-A, HMBOX1, HMCN1, HNRNPAB, HNRNPD,
HNRNPF, HNRNPR, HOOK2, HRNR, HS6ST1, HSD17B2, HSDL2, HSPB1, HTR1E, HTR3D, HYDIN, IFI44L, IFNL2, IFRD2, IGDCC3, IGDCC4, IGSF22, IL12RB2, IL17RB, IL17RD, IL21R, IL22RA1, IL31RA, ILK, IMPG1,
INF2, INSC, INSRR, INTS1, INTS14, INTS2, INTS5, INTS8, IPO13, IQSEC1, IREB2, IRF4, IRX2, ISL2, ISOC1, ITGA10, ITGA2, ITGA2B, ITGAX, ITGB1BP1, ITIH2, ITM2B, ITPR1, ITPR3, IYD,
KANK1, KAT6B, KATNB1, KCNC3, KCNH3, KCNH4, KCNJ12, KCNJ14, KCNJ8, KCNJ9, KCNT1, KDM5A, KIAA1671, KIF21A, KIF26B, KIF2C, KIF3B, KIF5C, KIR3DL3, KLF15, KLF3, KLHDC8A, KLKB1, KLRC1, KMT2A,
KMT2C, KRT28, KRT31, KRT33A, KRT7, KRTAP5-2, LAMA2, LAMA4, LAMA5, LAMB4, LCA5L, LCP1, LETM1, LGALS8, LGSN, LILRA1, LILRA2, LILRA3, LILRA4, LILRB2, LIMCH1, LIMK2, LIMS1, LIPN, LMAN1,
LNPK, LONP1, LPAR3, LPCAT4, LRBA, LRGUK, LRP2, LRP8, LRRC3, LRRC43, LRRC53, LRRIQ3, LRRK2, LSM1, LY9, LY96, LYPD1, MACF1, MAFK, MAGEA11, MAN2A2, MANEAL, MAP2, MAP3K1, MAP4K5,
MAPK14, MARK1, MARS2, MAS1, MAST4, MCM3AP, MDC1, MDGA2, MED13, MEIG1, MEOX2, MIER3, MINDY4, MITF, MKI67, MLIP, MME, MMP17, MMRN2, MOB4, MPP2, MPRIP, MRGPRX1, MRGPRX4, MROH2B,
MRPL39, MRPL9, MRTFA, MS4A6A, MTMR14, MTUS1, MUC12, MUC16, MUC17, MUC19, MUC2, MUC4, MUC5AC, MUC5B, MVD, MXRA8, MYBPC1, MYBPC2, MYH15, MYH8, MYLK, MYO3A, MYO7B, MYOM2, NAALAD2,
NACA, NAE1, NALCN, NANOGP1, NAP1L6P, NAPSA, NAV3, NBEA, NBPF10, NBPF9, NCK2, NDUFA11, NDUFA2, NEB, NECAP1, NEDD4, NEU3, NF1, NHSL1, NIBAN2, NIBAN3, NIPAL3, NLGN4X, NLRP1, NLRX1,
NMT1, NOL6, NOP14, NOS1, NOTCH2NLA, NOXA1, NPAS2, NPC1, NR2E3, NRAS, NT5DC3, NUP35, NUS1, NXF1, OBSCN, OGDHL, OGFOD1, OR10A3, OR10G4, OR10K1, OR13G1, OR1J4, OR1S1, OR2AE1, OR2T12,
OR2V2, OR2W1, OR2W3, OR4C3, OR4M2, OR56B4, OR5K1, OR5K4, OR6N1, OR9G4, OSBPL1A, OTOF, OTOP3, OTUB1, OTUD7B, P3H1, PABPN1L, PAG1, PAOX, PAPLN, PAPSS2, PARD3B, PARG, PARP4, PCDH17,
PCDHA12, PCDHA5, PCDHA6, PCDHB11, PCDHB18P, PCDHG@, PCDHGA12, PCDHGA2, PCDHGA8, PCSK5, PDCD11, PDCD1LG2, PDE4D, PDE6A, PDZD2, PDZK1IP1, PER3, PEX6, PGAP1, PGBD3, PGLYRP1, PGLYRP4, PHC1, PHLPP1, PIAS2,
PIP4P2, PITRM1, PJA2, PKHD1L1, PLA2G2D, PLA2G2E, PLA2G4D, PLA2G4F, PLCB1, PLEC, PLEKHA6, PLEKHG2, PLOD3, PLPBP, PLXNA1, PLXNB1, PLXNB2, PMS1, PNMA8A, PODXL, POLG, POLI, POLRMT, POM121, POMGNT1,
PON3, POT1, POTEA, PPFIA1, PPFIA2, PPFIBP1, PPM1F, PPP1R18, PPP1R26, PPP1R3D, PPP2R5E, PPP6R2, PRADC1, PRKAA1, PRKAA2, PRKCB, PRLR, PRORP, PRRT2, PRSS55, PSD, PSMB4, PSMD7, PSMF1, PTCD3,
PTEN, PTGDR, PTGS2, PTPRO, PTPRS, PXK, QKI, QPCT, QRFPR, QSER1, RAB11FIP2, RAB19, RAB27B, RAB3IP, RABIF, RAD21, RAD51B, RAD9B, RALBP1, RANGRF, RAPGEF4, RASA1, RBM25, RELB, REM1,
REPS1, RETREG1, REXO1, RGP1, RGS11, RGS7BP, RHBDF2, RHBG, RHPN2, RIOK2, RIT2, RLF, RNF103, RNPEPL1, RNPS1, ROBO4, ROCK1, ROCK2, RPL23A, RPL7, RPTOR, RRBP1, RSPH4A, RSPH6A, RUNX1,
RYR1, RYR2, SAA1, SAA2, SACS, SBNO2, SCEL, SCN4A, SCN9A, SCNN1B, SCRIB, SDF4, SEMA3C, SEMA3E, SEMA3F, SEMA4C, SEMA6A, SENP3, SERPINB3, SERPINH1, SETX, SGCA, SGSM2, SH2D3C, SH3GL1,
SH3PXD2B, SHANK1, SHC4, SHISA6, SHMT2, SHPRH, SIGLEC5, SIPA1L1, SIRT3, SIX2, SIX3, SLAIN1, SLC12A5, SLC12A6, SLC12A9, SLC15A5, SLC16A10, SLC16A2, SLC16A5, SLC1A2, SLC20A2, SLC22A2, SLC22A3, SLC22A8, SLC25A31,
SLC25A34, SLC25A35, SLC25A41, SLC26A4, SLC27A6, SLC2A14, SLC30A5, SLC35B1, SLC35G5, SLC44A4, SLC44A5, SLC4A3, SLC4A5, SLC71A2, SLC7A10, SLC9A3, SLCO6A1, SLFN12, SLIT2, SLITRK6, SMAD3, SMARCAD1, SMG7, SNAP91, SNX9,
SORL1, SOS1, SPAG17, SPAST, SPATA31D1, SPATA31D4, SPC24, SPEN, SPHK2, SPIC, SPO11, SPP1, SPTY2D1, SSH2, SSH3, SSX5, STAB1, STARD9, SUPT5H, SUSD4, SV2A, SYDE2, SYNCRIP, SYNE1, SYNE2,
SYNJ2, SYNPO, SYNPO2, SYT3, TACC2, TAF1D, TAF3, TAF5, TAF5L, TANC2, TARBP2, TARS1, TBC1D21, TBC1D4, TBX3, TCEA2, TDRD6, TEC, TECR, TEKT3, TEKTL1, TENM2, TENT2, TENT5A, TEPSIN,
TES, TESMIN, TGFBI, TGFBR3, TGFBRAP1, THNSL2, THSD4, TICAM1, TKT, TLE6, TLN2, TLR1, TMC4, TMC5, TMEFF1, TMEM130, TMEM131, TMEM132C, TMEM212, TMEM52B, TMEM63B, TMEM8B, TMPRSS15, TNFAIP1, TNKS2,
TNNT3, TNPO3, TOP2A, TP53, TP53TG5, TP63, TPK1, TPP2, TRAF1, TRAK1, TRANK1, TRAPPC10, TRAPPC8, TRIB3, TRIM17, TRIM28, TRIM35, TRIM66, TRIM71, TRIOBP, TRIP4, TRPM4, TSPAN4, TSR1, TST,
TTC3, TTF1, TTK, TTLL6, TTN, TTYH1, TUBA3E, TUBB1, TUBGCP5, TXLNB, TXNDC15, TYK2, TYMP, UBN2, UBR2, UEVLD, ULK4, UNC13B, UNKL, UPB1, USH2A, USP15, USP17L2, USP5, UTP20,
UTRN, UTS2B, VARS2, VEGFD, VLDLR, VWA2, VWA5B1, WASF3, WDPCP, WDR11, WDR17, WDR18, WDR19, WDR70, WDR87, WFS1, WIF1, WNT2, XDH, XKR3, XRRA1, XYLT1, YBEY, YBX2, YLPM1,
YTHDC2, YY1, ZBTB20, ZC3H18, ZC3H6, ZCWPW1, ZDHHC23, ZFP57, ZFP69B, ZGLP1, ZIC4, ZMYM5, ZNF134, ZNF140, ZNF155, ZNF185, ZNF19, ZNF213, ZNF230, ZNF236, ZNF254, ZNF256, ZNF384, ZNF41, ZNF438,
ZNF439, ZNF451, ZNF484, ZNF501, ZNF525, ZNF544, ZNF587, ZNF607, ZNF611, ZNF613, ZNF622, ZNF625, ZNF680, ZNF687, ZNF707, ZNF724, ZNF765, ZNF766, ZNF770, ZNF85, ZNF891, ZNF91, ZNF99, ZNG1A, ZSCAN5DP,
ZSWIM5, ZSWIM6

Gene set: P31-FUJ
